Disease: nutritional deficiency disease
Species: Mus musculus
Database: Alliance of Genome Resources disease annotations
Description: A nutrition disease that is characterized by deficiency of a nutritional element, such as a vitamin, mineral, carbohydrate, protein, fat, or general energy content.
Identifier: DOID:5113
Synonyms: deficiency disease; deficiency diseases
Parent terms: is a Malnutrition
Child terms with annotated genes: Keshan disease (7); primary hypomagnesemia (8); iron deficiency anemia (25); protein-energy malnutrition (5); riboflavin deficiency (1); Zinc Deficiency (1); Avitaminosis (88); Protein Deficiency (5)
Evidence codes: IEA electronic annotation

Associated genes (42):
- Sult2a6 (sulfotransferase family 2A, dehydroepiandrosterone (DHEA)-preferring, member 6): marker via orthology, IEA based on Sult2a1 (Rno)
- Bglap (bone gamma carboxyglutamate protein): implicated via orthology, IEA based on Bglap (Rno)
- Agxt (alanine-glyoxylate aminotransferase): marker via orthology, IEA based on Agxt (Rno)
- Vcam1 (vascular cell adhesion molecule 1): marker via orthology, IEA based on VCAM1 (Hsa), Vcam1 (Rno)
- Slc39a13 (solute carrier family 39 (metal ion transporter), member 13): marker via orthology, IEA based on Slc39a13 (Rno)
- Il6 (interleukin 6): marker via orthology, IEA based on Il6 (Rno)
- Insig2 (insulin induced gene 2): marker via orthology, IEA based on Insig2 (Rno)
- Dhcr7 (7-dehydrocholesterol reductase): implicated via orthology, IEA based on DHCR7 (Hsa)
- Mtr (5-methyltetrahydrofolate-homocysteine methyltransferase): marker via orthology, IEA based on Mtr (Rno)
- Ldlr (low density lipoprotein receptor): marker via orthology, IEA based on Ldlr (Rno)
- Cyp27b1 (cytochrome P450, family 27, subfamily b, polypeptide 1): marker via orthology, IEA based on CYP27B1 (Hsa) | implicated via orthology, IEA based on CYP27B1 (Hsa)
- Cbs (cystathionine beta-synthase): marker via orthology, IEA based on Cbs (Rno)
- Slc30a2 (solute carrier family 30 (zinc transporter), member 2): implicated via orthology, IEA based on SLC30A2 (Hsa)
- Nadsyn1 (NAD synthetase 1): implicated via orthology, IEA based on NADSYN1 (Hsa)
- Hamp (hepcidin antimicrobial peptide): marker via orthology, IEA based on Hamp (Rno)
- Nsf (N-ethylmaleimide sensitive fusion protein): marker via orthology, IEA based on Nsf (Rno)
- Ca2 (carbonic anhydrase 2): marker via orthology, IEA based on Ca2 (Rno)
- Gc (vitamin D binding protein): implicated via orthology, IEA based on GC (Hsa) | marker via orthology, IEA based on GC (Hsa)
- Sod1 (superoxide dismutase 1, soluble): marker via orthology, IEA based on Sod1 (Rno)
- Hmgcr (3-hydroxy-3-methylglutaryl-Coenzyme A reductase): marker via orthology, IEA based on Hmgcr (Rno)
- Vdr (vitamin D (1,25-dihydroxyvitamin D3) receptor): implicated via orthology, IEA based on VDR (Hsa) | marker via orthology, IEA based on VDR (Hsa)
- Dgat1 (diacylglycerol O-acyltransferase 1): marker via orthology, IEA based on Dgat1 (Rno)
- Nr4a2 (nuclear receptor subfamily 4, group A, member 2): marker via orthology, IEA based on Nr4a2 (Rno)
- Igf1 (insulin-like growth factor 1): marker via orthology, IEA based on Igf1 (Rno)
- Ireb2 (iron responsive element binding protein 2): marker via orthology, IEA based on Ireb2 (Rno)
- Cyp4a14 (cytochrome P450, family 4, subfamily a, polypeptide 14): marker via orthology, IEA based on Cyp4a2 (Rno)
- Bglap2 (bone gamma-carboxyglutamate protein 2): implicated via orthology, IEA based on Bglap (Rno)
- Slc4a1 (solute carrier family 4 (anion exchanger), member 1): marker via orthology, IEA based on Slc4a1 (Rno)
- Slc34a1 (solute carrier family 34 (sodium phosphate), member 1): marker via orthology, IEA based on Slc34a1 (Rno)
- Cyp1a2 (cytochrome P450, family 1, subfamily a, polypeptide 2): marker via orthology, IEA based on Cyp1a2 (Rno)
- Srebf2 (sterol regulatory element binding factor 2): marker via orthology, IEA based on Srebf2 (Rno)
- Slc30a3 (solute carrier family 30 (zinc transporter), member 3): marker via orthology, IEA based on Slc30a3 (Rno)
- Cyp24a1 (cytochrome P450, family 24, subfamily a, polypeptide 1): marker via orthology, IEA based on CYP24A1 (Hsa), Cyp24a1 (Rno)
- Ca14 (carbonic anhydrase 14): marker via orthology, IEA based on Ca14 (Rno)
- Cyp26a1 (cytochrome P450, family 26, subfamily a, polypeptide 1): marker via orthology, IEA based on Cyp26a1 (Rno)
- mt-Cytb (cytochrome b, mitochondrial): marker via orthology, IEA based on Mt-cyb (Rno)
- Bglap3 (bone gamma-carboxyglutamate protein 3): implicated via orthology, IEA based on Bglap (Rno)
- Cyp2r1 (cytochrome P450, family 2, subfamily r, polypeptide 1): marker via orthology, IEA based on CYP2R1 (Hsa)
- Hamp2 (hepcidin antimicrobial peptide 2): marker via orthology, IEA based on Hamp (Rno)
- Insr (insulin receptor): marker via orthology, IEA based on Insr (Rno)
- Mthfr (methylenetetrahydrofolate reductase): marker via orthology, IEA based on Mthfr (Rno)
- Retn (resistin): marker via orthology, IEA based on Retn (Rno)

Further genes annotated to more specific terms (115):
Alb, Egf, Cyp2c50, Pth, Cblif, Hfe, Cfl1, Gulo, Mtrr, Cd40lg, Cxcl3, Cyp19a1, Alppl2, Fgf23, Bche, Grin2a, Gsr, Slc40a1, Hp, Osgep, F8, Slc19a1, Pomc, Mmadhc, Nppb,
C1qa, Atp1a2, Ece1, Gy, Mbd2, Grin2b, Fut2b, Slc11a2, Ahcyl, Fxyd2, Tnf, Mb, Cldn16, Cox4i1, Clcn5, Cldn19, Cth, Ednra, G6pd2, Cyp1a1, Fos, Icam1, Cxcl5, Ggcx, Trf,
F2, Slc52a2, Lipc, Cyp2c37, Akp3, Ttpa, Abcd4, Dnmt1, Atp1a1, Phex, Gpx1, Cyp2c39, Slc34a3, G6pdx, Rragd, Avp, Baat, Cxcl2, F10, Qprt, Tfrc, Prdx1, Cnnm2, Cxcl1, Gria1,
Cyp2c38, Alpi, Slc39a4, Fut2, Slc46a1, Cyp2c29, Ptgs2, Ngf, Fam20c, Dyrk1a, Crp, F12, Trpm6, Fgf2, Alpl, Dnmt3l, Slc19a2, Pon1, Mmachc, Sod2, Apoe, Itga2, App, Slc19a3, Hcfc1,
Dmp1, Fn1, Tcn2, Slc11a1, Gpx3, Thap11, Lmbrd1, Kat5, Atp7a, Calr, Cyp3a13, Btg1, Ahcy, Cst3, Ccl2
